# NFKB2

Organism: Homo sapiens
Source: Harmonizome dataset NURSA Protein-Protein Interactions
Set type: interacting protein
Association: protein-protein associations by co-occurrence of proteins in complexes recovered using IP-MS
Measurement: protein complex by immuno-precipitation followed by mass spectrometry

nuclear factor of kappa light polypeptide gene enhancer in B-cells 2 (p49/p100). This gene encodes a subunit of the transcription factor complex nuclear factor-kappa-B (NFkB). The NFkB complex is expressed in numerous cell types and functions as a central activator of genes involved in inflammation and immune function. The protein encoded by this gene can function as both a transcriptional activator or repressor depending on its dimerization partner. The p100 full-length protein is co-translationally processed into a p52 active form. Chromosomal rearrangements and translocations of this locus have been observed in B cell lymphomas, some of which may result in the formation of fusion proteins. There is a pseudogene for this gene on chromosome 18. Alternative splicing results in multiple transcript variants. [provided by RefSeq, Dec 2013] (NCBI Entrez Gene Database, 4791)

Genes (2):
RELA, NFKB1

Link: http://www.ncbi.nlm.nih.gov/gene/4791
